Organism: Homo sapiens
Source: Harmonizome dataset InterPro Predicted Protein Domain Annotations
Set type: protein domain
Association: protein-protein domain associations by sequence similarity to domain signatures
Measurement: association by computational motif search

Genes (42):
- COASY (Coenzyme A synthase)
- QARS
- IARS2 (isoleucyl-tRNA synthetase 2, mitochondrial)
- PCYT1B (phosphate cytidylyltransferase 1B, choline)
- NMNAT1 (nicotinamide nucleotide adenylyltransferase 1)
- FNBP1 (formin binding protein 1)
- CARS1 (cysteinyl-tRNA synthetase 1)
- ETFB (electron transfer flavoprotein subunit beta)
- PCYT2 (phosphate cytidylyltransferase 2, ethanolamine)
- ASS1 (argininosuccinate synthase 1)
- CRY1 (cryptochrome circadian regulator 1)
- RARS2 (arginyl-tRNA synthetase 2, mitochondrial)
- VARS2 (valyl-tRNA synthetase 2, mitochondrial)
- NADSYN1 (NAD synthetase 1)
- YARS2 (tyrosyl-tRNA synthetase 2)
- MARS1 (methionyl-tRNA synthetase 1)
- EARS2 (glutamyl-tRNA synthetase 2, mitochondrial)
- ASNS (asparagine synthetase (glutamine-hydrolyzing))
- PCYT1A (phosphate cytidylyltransferase 1A, choline)
- ETFA (electron transfer flavoprotein subunit alpha)
- YARS1 (tyrosyl-tRNA synthetase 1)
- PAPSS2 (3'-phosphoadenosine 5'-phosphosulfate synthase 2)
- FLAD1 (flavin adenine dinucleotide synthetase 1)
- VARS1 (valyl-tRNA synthetase 1)
- LARS1 (leucyl-tRNA synthetase 1)
- ASNSD1 (asparagine synthetase domain containing 1)
- EPRS1 (glutamyl-prolyl-tRNA synthetase 1)
- CRY2 (cryptochrome circadian regulator 2)
- NMNAT2 (nicotinamide nucleotide adenylyltransferase 2)
- WARS2 (tryptophanyl tRNA synthetase 2, mitochondrial)
- TRMU (tRNA mitochondrial 2-thiouridylase)
- GMPS (guanosine monophosphate synthase)
- LARS2 (leucyl-tRNA synthetase 2, mitochondrial)
- PAPSS1 (3'-phosphoadenosine 5'-phosphosulfate synthase 1)
- WARS1 (tryptophanyl-tRNA synthetase 1)
- MARS2 (methionyl-tRNA synthetase 2, mitochondrial)
- RARS1 (arginyl-tRNA synthetase 1)
- DPH6 (diphthamine biosynthesis 6)
- NMNAT3 (nicotinamide nucleotide adenylyltransferase 3)
- CTU1 (cytosolic thiouridylase subunit 1)
- CARS2 (cysteinyl-tRNA synthetase 2, mitochondrial)
- IARS1 (isoleucyl-tRNA synthetase 1)

Gene list: Rossmann-like alpha/beta/alpha sandwich fold
Link: https://www.ebi.ac.uk/interpro/entry/IPR014729
